17312329-SuppTable4
Homo sapiens, Harmonizome dataset GeneSigDB Published Gene Signatures

Study: PMID:17312329
Link: http://genesigdb.org/genesigdb/signaturedetail.jsp?signatureId=17312329-SuppTable4
Set type: PubMedID
Association: gene-PubMedID associations by PubMedID of publication reporting gene signature
Measurement: association by data aggregation

Genes (67):
ABL1, AR, ARF1, ARHGAP8, ARHGEF11, ARHGEF12, ARHGEF7, BAIAP2, BMX, CAV1, CAV3, CD44, CDC42EP2, CDC42EP3, CYBB, DIAPH1, DIRAS3, DOCK1, DOCK9, ERBB2, GLI1, GRB2, GRB7, IL1RAP, IQGAP1,
IQGAP2, IRF4, KALRN, MCF2, MCF2L, MPRIP, MYC, MYCN, NCF2, NCF4, NOS2, PAK3, PAK6, PAK6-AS1, PARD3, PARD6B, PDE6D, PIP5K1A, PIP5K1C, PPP1R12A, PRKCA, PRKCZ, PRR5, RAB7A, RASGRF1,
RHOB, RHOBTB3, RHOJ, RHPN1, RIT2, ROCK1, RPS6KB1, SH3RF1, SRC, STX1A, SWAP70, TIAM1, TP53, TRIO, VAV2, WASF2, WASL
